Organism: Mus musculus
Source: Enrichr library KOMP2 Mouse Phenotypes 2022
Set type: genes associated with a phenotype
Resource: https://www.mousephenotype.org/

Genes (22):
Rnf5, Neurl4, Lrrtm2, Lrrc17, Plcb4, Cand1, Tent4a, Rbbp4, Pebp1, Shisal1, Evc2, Shank1, Sox4, Rnf208, Slc10a1, Sack1h, Asic3, Aim2, Akap13, Afdn, Sema6c, Tmcc2

Gene set: Abnormal Gallbladder Morphology (MP:0005084)
